# miR-30-5p (seed GUAAACA)

Organism: Homo sapiens
Source: TargetScanHuman 8.0
Method: default predictions from seed matches in 3' UTRs; a lower score predicts stronger repression

Members: hsa-miR-30a-5p UGUAAACAUCCUCGACUGGAAG; hsa-miR-30b-5p UGUAAACAUCCUACACUCAGCU; hsa-miR-30c-5p UGUAAACAUCCUACACUCUCAGC; hsa-miR-30d-5p UGUAAACAUCCCCGACUGGAAG; hsa-miR-30e-5p UGUAAACAUCCUUGACUGGAAG

Cumulative weighted context++ score -0.4 or lower (177):
AC104472.1, ACTC1, ACTR3C, ADRA2A, ANKHD1, ANKRA2, ARL4A, ASB3, ATG5, ATP8A1, AVEN, B3GNT5, BECN1, C9orf72, CALB2, CAMK2N1, CAPN5, CARS1, CCDC117, CCNE2, CCNT2, CEP76, CFDP1, CHD1, COL13A1,
COL25A1, CSAD, CTHRC1, CYP24A1, CYRIA, DBF4, DCBLD1, DESI2, DLGAP1, DNAJC25-GNG10, DOCK7, DOLPP1, E2F7, EDNRA, EED, ELAVL2, ELMOD2, ELOVL5, EVX2, EXTL2, FAM133A, FAM43A, FAM81A, FAP, FBXO45,
FLJ20373, FOXG1, FZD3, GABRB1, GALNT7, GAN, GMNC, GNA13, GNG10, GNPDA1, GPR75-ASB3, GSKIP, HOXA1, IDH1, IL1RAPL2, INO80D, IP6K3, ITGA8, KLHL20, KLHL28, KXD1, LGI1, LHX1, LHX8, LHX9,
LIN28A, LIN28B, LMBR1L, LRMDA, LRRC17, LRRC8D, MAP3K2, MEX3B, MIER3, MKRN3, MSANTD3-TMEFF1, MTDH, NECAP1, NEDD4, NFIB, NR4A2, OMG, PAAF1, PABPC1L2B, PBRM1, PCGF3, PDE7A, PFN2, PGM1, PGM3,
PIP4K2A, PLAGL2, PPARGC1A, PPARGC1B, PPID, PPIL3, PPP1R18, PPP1R2, PRDM1, PRPF40A, PTP4A1, PTPN13, R3HDM1, RAB27B, RAB32, RAB38, RAD23B, RAP1B, RARB, RARG, RASA1, REEP3, REV1, RFX6, RHEBL1,
RORA, RP11-160N1.10, RP11-497E19.2, RP6-24A23.6, RRAD, RUNX2, S100PBP, SCN2A, SCN9A, SDAD1, SEC23A, SLC35B4, SLC35F1, SLC7A10, SMAD1, SMAP1, SNAI1, SNX16, SOCS1, SOCS3, SRSF10, SRSF7, STAC, STIM2, STOX2,
STX2, SYNGR3, TENT2, TIA1, TMEFF1, TMEM121, TMEM170B, TMEM181, TNRC6A, TRAPPC14, TTLL7, TWF1, UBE2I, UBE2V2, UCP3, USP45, VIM, WDR82, WNK3, YPEL2, YTHDC1, ZBTB11, ZBTB41, ZDHHC20, ZFAND5,
ZNRF1, ZPBP2

Score from -0.4 to -0.2 (525):
ABHD6, ABI3BP, ABL1, AC012215.1, ACSBG1, ACTN1, ACVR1, ADAM12, ADAM19, ADAM22, ADAM9, ADAMTS3, ADGRA3, ADO, ADRA1D, AIDA, AKAP10, AMOTL2, ANKRD17, ANKS4B, ANO4, AP2A1, AP3S1, AP4E1, ARF4,
ARID4A, ARL10, ARL15, ARL4C, ARL6IP6, ATAD2B, ATF1, ATL2, ATOSA, AZIN1, B4GALT6, BCL11B, BCL2L11, BCOR, BDP1, BEND4, BEND7, BNC1, BRD10, BRWD3, BTBD10, BTBD7, C8orf44-SGK3, CA10, CACHD1,
CALCR, CALU, CAMK2D, CAMK2N2, CAMK4, CAPZA1, CARF, CAT, CBFB, CBLB, CBX2, CBX3, CCDC148, CCDC178, CCDC43, CCDC71L, CCDC97, CCNK, CCNY, CDC37L1, CDC7, CDCA7, CDH20, CELF3, CELSR3,
CERT1, CFL2, CHD7, CHD9, CHIC1, CHL1, CHST1, CHST2, CLN8, CLRN1, CNKSR2, CNTN4, COL9A3, COTL1, CPEB3, CPEB4, CPNE8, CPOX, CSNK1A1, CUL2, CYB561, CYSLTR1, CYYR1, DCUN1D1, DCUN1D3,
DDAH1, DDIT4, DENND2C, DEXI, DGKE, DGKH, DGKZ, DHX36, DIP2B, DLGAP2, DLL4, DNAJC13, DNAJC25, DNMT3A, DOC2A, DPY19L1, DPYSL2, DRC9, DRD1, E2F3, EAF1, EDEM3, EEA1, EFR3A, ELAVL4,
ELL2, ELMO1, EML1, EPB41, EPC1, EPC2, EPDR1, EPG5, ERG, ERLIN1, ESCO1, EYA2, FAM110B, FAM13C, FAM217B, FAM91A1, FANCF, FBXL14, FBXO32, FGF20, FHIP2A, FIGN, FKBP3, FLVCR1, FNDC3A,
FOSL2, FOXA1, FOXB1, FOXD1, FOXN2, FRMD6, FRMPD1, FRZB, FUCA1, FXR1, GABRA5, GALNT1, GALNT3, GALR1, GATA5, GATM, GCLC, GFPT2, GJA1, GLCCI1, GLDC, GLUD1, GLUD2, GNAI2, GNAO1,
GNAQ, GOLGA1, GOLGA4, GPCPD1, GPR150, GRAMD2A, GRB10, GRHL2, GRIA2, GTF2H1, HDIP1, HEPHL1, HIPK2, HIVEP1, HLF, HLX, HMGB3, HNRNPA1, HOXA11, HOXB8, HPS4, HTRA3, IER5, IKZF2, IL2RA,
ING5, INSIG2, IRS1, IRS2, IRX4, ITGA2, ITGA4, ITGA6, ITPK1, ITSN1, JAK1, JAKMIP2, JAKMIP3, JARID2, JDP2, JPH4, JUNB, KCNA4, KCNJ3, KCTD16, KCTD8, KDM3A, KIAA0087, KLF10, KLF11,
KLF12, KLF9, KMT2C, KPNA3, LARGE1, LCLAT1, LCOR, LHX5, LIMCH1, LIN7C, LMBR1, LONRF1, LPGAT1, LRFN2, LSM14B, LYN, LYSMD3, MAB21L1, MAML1, MAN1A2, MAP3K1, MAP3K12, MAP3K19, MAP3K21, MAP3K5,
MARCHF4, MATR3, MBNL1, MBNL2, MBNL3, MBOAT1, MBTPS2, METAP2, MFAP3L, MFSD11, MIA3, MICAL1, MICOS10, MIGA2, MINPP1, MMD, MOV10, MSANTD4, MTTP, MYBL2, MZT1, N4BP2, NAALADL2, NAGPA, NAV3,
NDEL1, NECTIN3, NEFM, NEUROD1, NEUROD6, NFAT5, NFATC3, NHLH2, NHS, NKAIN2, NKX2-2, NLGN1, NR2F2, NR5A2, NR6A1, NRBF2, NRBP1, NRXN3, NSG1, NT5DC3, NT5E, NUS1, ORC2, OSTM1, OTUD4,
OVOL1, OXR1, P4HA1, P4HA2, PABPC1L2A, PALM2AKAP2, PARP16, PAWR, PAX3, PCDH17, PCDH20, PCGF5, PCLAF, PDAP1, PDCD10, PDCL, PDE4D, PDE5A, PDSS1, PER2, PEX5L, PGCKA1, PGGT1B, PGM2L1, PGP,
PHACTR2, PHETA1, PHETA2, PHIP, PI4K2B, PICALM, PIGA, PIGX, PIP4K2B, PITPNB, PLA2G12A, PLEKHO2, PLPP6, PLPPR4, POLE3, POLR3G, PON2, POP1, PPP1R14C, PPP3CA, PPP3CB, PPTC7, PRLR, PRRG1, PRRX1,
PSEN2, PSMD7, PTGFRN, QKI, RAB15, RAB22A, RAB23, RAB3D, RAB4B, RAB7A, RAB8A, RABGAP1L, RALGDS, RANBP9, RAP2B, RAP2C, RAPGEF4, RASAL2, RASEF, RASSF4, RAVER2, RCBTB1, REEP1, RFTN2, RFX2,
RFX7, RGS17, RLIM, RNF122, RNF157, RNF220, RNF34, ROR1, RPRD1A, RTCB, RTKN2, RTN4R, RUBCNL, RUMY2, RUMY4, RUNDC3B, RWDD4, SALL4, SAP30, SCAF4, SCAMP1, SCN1A, SCN3A, SCYL3, SEC22C,
SEC61A2, SEMA3A, SEMA6B, SEPTIN7, SETD3, SGK3, SGMS2, SH2B3, SH3RF1, SHOC2, SIRT1, SIX1, SIX4, SKIL, SKP2, SLC22A5, SLC25A34, SLC29A3, SLC35A3, SLC35A5, SLC35D3, SLC35F3, SLC35F4, SLC38A1, SLC41A2,
SLC5A11, SLC5A3, SLC6A6, SLC6A9, SMIM14, SNAPIN, SNX10, SNX18, SOCS6, SOS1, SOX4, SOX9, SP4, SPAST, SPEN, SPHKAP, SSBP2, SSR3, ST8SIA1, ST8SIA4, STK35, STK39, STRIP1, STX16, STXBP5,
SUCLG2, SURF4, TAF4B, TAOK1, TASP1, TBC1D10B, TBPL1, TCF7, TCIM, TEAD1, TENT5A, TEPSIN, TEX2, TFDP1, THAP12, TLL2, TMCC1, TMED2, TMEM106B, TMEM229A, TMEM87A, TMOD2, TMTC3, TNPO1, TRAF3IP2,
TRDN, TRIM23, TRO, TRPM7, TTC39A, TTPA, TUBGCP3, TULP4, TUSC3, TVP23B, TXNDC5, UBAC1, UBE2D2, UBE2D3, UBE2F, UBE2J1, UBE3C, USP2, USP22, USP48, VAPA, VAT1L, VCF1, VIP, VKORC1L1,
VOPP1, VPS26B, WDR44, WDR7, WWP1, XPO1, YAF2, YBX1, YOD1, YPEL5, YWHAZ, ZBTB18, ZBTB39, ZCCHC2, ZCCHC4, ZDHHC21, ZEB2, ZFC3H1, ZNF200, ZNF22-AS1, ZNF280B, ZNF382, ZNF521, ZNF608, ZNF711

Score weaker than -0.2, or not scored (874):
OTULIN, G3BP1, BAZ2B, RGL1, GLI2, NUFIP2, PTPRK, SYPL1, GCNT2, SOBP, PACRGL, PTPA, EPB41L4B, ELFN2, ADAM11, NCAM1, MAPK8, HOXA2, MIDEAS, ADAMTS5, LRRC40, SEPTIN3, PIK3R2, DENND11, TBL1XR1,
FGD6, MIER2, HSPA2, MECP2, PAX9, RASA2, ERC2, ZSCAN29, PPP3R1, TDG, DIO2, GAREM1, JOSD1, ZBTB10, DGKI, HSPA4L, AFF3, JAM2, INTS2, DCP2, SLC30A10, ATRN, KSR1, NECAB1, SDC2,
H6PD, ASXL3, MYSM1, TMEM135, EPN2, RASGEF1A, HDAC5, MXRA5, ATAD5, STXBP1, ZNF770, SEC22A, THBS2, NRK, BZW1, TET3, G3BP2, ARHGAP26, DAB1, CAND1, RASD1, ABCC9, TET1, SEMA6D, ADRB1,
LRRC8C, HHIPL1, UBE2R2, TENM1, STOML1, SV2C, IGSF3, KLHL24, MCF2L, MARK3, NCOA3, VCAN, KCNJ6, GPR157, TSPYL4, GOLGA8B, AMOTL1, ABL2, GADD45GIP1, TADA2B, NAP1L1, DDI2, RUNX1, SSBP3, AHNAK,
TLCD4, SLC16A14, KREMEN1, WIPF1, SETD5, ZRANB3, GCH1, SH3PXD2A, IGF1R, SLC9A8, ZMYND8, PPP2R5E, IPMK, MAP3K7, TRIM71, GRM5, ADGRL3, NID1, NR3C1, OXTR, KCNJ12, EEF2K, SH3KBP1, FNIP2, FBXO28,
SLC9A4, WDPCP, TIMM22, FRMD4A, LPAR3, CEP170B, WASHC4, PCDH10, DLG5, SETD9, LRP6, SPATS2L, CLCN3, BEAN1, UBE2K, MMP19, FRK, MEX3D, DHX40, BCL6, PRKAR1A, MAST3, GOLGA6D, ARHGEF3, TENM3,
KIF3C, VSTM4, HERC3, ARHGEF6, GUF1, WASL, NRP1, BIRC6, ZNF264, TRIP12, SMARCD2, HIC2, MAGI2, KCNN3, CEP44, TENT4B, ZSWIM5, TRPM3, BCL9, EPB41L5, IFFO2, SLC7A11, CELF1, TENT5C, UNC5D,
GDNF, ZBED4, NAPG, SERPINE1, NCS1, DSTYK, ADRA2B, IRF2BP2, SUV39H2, TFCP2L1, PCDH19, RP13-996F3.5, MRTFB, GOLGA6A, TMEM121B, CALD1, PPM1E, ARID5B, CCSER1, CCDC120, ZNF827, TRPS1, CORO2A, BRAP, SEC14L2,
FAM124A, C3orf18, HNRNPUL2, WDR47, SENP5, ELOVL6, DORIP1, PLEKHM3, STAU1, ATP2B2, NEGR1, ENOX2, BLTP3A, SLC25A36, SAMTOR, KLF8, EFNA3, SOX12, RAPH1, NUDT5, WBP1L, STIMATE, RBM15B, IRF4, PAK4,
EBF2, CEP170, WDR37, SLC30A2, DCX, GPT2, OSBPL8, ZNF197, EDNRB, PLCXD3, TAB3, COPS7B, PIRT, ZBTB6, PROM1, NFYA, ZNF831, PSMD9, TIMP2, C10orf105, RP11-766F14.2, SLC6A15, GALNT2, FBXO34, TSC1,
ONECUT2, GXYLT1, GAS2, WDR1, PKNOX2, NUCKS1, IFT70A, URM1, SLF2, CRKL, STX7, MED12L, GARRE1, POLR3E, GRK5, ZNF507, INHBA, TMEM154, PAFAH1B2, TOX, VAV2, RCAN1, DIPK2A, ANKRD52, PELI1,
SEPTIN8, GPRIN3, UGT8, MAP4K4, CTDSPL2, ADAM10, GRHL1, SCN8A, XPR1, CPSF6, DMD, AQR, KRAS, STK17B, LEPR, SIM1, CNOT6, CLOCK, FBXL17, C21orf91, SLC36A1, KDM5B, TRIM9, TMEM168, RALGPS2,
NCALD, AGO4, PHF13, DPY19L3, CCNJL, ESRRG, MSI2, NR3C2, FST, BNC2, SPTLC2, CDK12, SBK1, TNRC6C, BEND3, BSN, TNKS, SLC39A11, MARCHF3, IFNAR2, ZFHX3, FBXL20, TNIP1, FUBP3, MTF2,
UBE2O, SFMBT1, LPP, TRAF3, KCNJ15, AVL9, SEL1L3, AP1B1, SIK3, SBF1, STAG2, GBP2, LARP4, CLEC14A, BCL2, NRG3, CDC42BPA, CCDC6, RALGPS1, RSF1, ZDHHC17, ATRNL1, CD2AP, ZSWIM6, SAP30BP,
SAMD8, SHROOM1, VPS33A, GPR26, MFSD6, ZNF644, MIMS2, SLC38A7, KIAA1549, CEP41, ARFGEF3, AMER1, USP37, KIAA0408, DGKD, RPRD2, ZFYVE26, RPS6KA2, PTCHD1, QTMAN, JAG2, LRCH2, DNAH17, CILK1, IDE,
RECK, PYGO1, EML4, RAD51L3-RFFL, NPTXR, TBL1X, VWDE, MFHAS1, CHFR, TMEM41A, CACNA1D, P2RY2, PRICKLE1, RASL12, VAV3, LMLN, RPS6KA5, CRACD, RCOR1, NFIA, TSC22D2, PRKAA2, WIPF3, TECPR1, RIMBP2,
ADGRA2, HOXA9, SLC71A1, CARNMT1, SFXN1, AP5M1, MAF, STX17, G6PC3, PRR14L, EOGT, PITPNM2, TIMP3, FSTL4, PSME3, GOLGA6C, PROSER1, FUT4, CTTNBP2NL, NAV1, ESPN, LARP1, RNF217, LONRF3, PTPDC1,
MAT2A, UNKL, CRLF3, EVI5, HYCC2, USP47, ARIH1, FAF2, MAFG, ARAP2, SMARCA5, GIGYF1, SGCB, APBA1, STK38L, STYX, FUBP1, CNGB3, CD302, SNX29, RNF44, ZBTB34, TNXB, HDAC9, DLD,
ZCCHC24, NF1, KCTD20, HNRNPA2B1, HERC2, DAGLA, ZDHHC14, PLXNA1, CRACDL, ZNF746, MAP2K6, GRM3, B4GALT5, FAM199X, CEP85L, DCAF5, NUAK1, HNRNPC, ERMAP, MARCKS, CELF5, CSNK1G1, KIF21B, ILDR2, GPR180,
TNIK, GMEB2, OTUD6B, KCTD5, SDK2, CCDC160, HCN1, BMPR2, CAMKK2, RBM12, LYST, DIP2C, WDR70, GREB1L, PNN, AFF4, GID4, STC1, CADPS, BBX, MAU2, CHKA, PSD3, HECW1, SH3GLB1,
DCTN4, EBF3, PAPOLB, TRMT5, SEC62, USP14, CABLES2, NFYB, TRAM2, PHF6, ELK3, STX6, YWHAG, A1CF, CERS6, TPM4, KLF14, HCFC2, BRD1, IGF2R, VAT1, PRCD, NOL4L, AP3M1, RBFOX1,
ME1, SLC38A2, SORCS3, LOX, PUM2, GDF2, ENAH, GMEB1, PLCG1, ACTR1A, RFX3, DCP1A, ARID1A, SNX2, BAZ1A, TNFRSF8, PLXNC1, HIPK1, DRP2, YES1, USP44, PIAS1, WDFY3, PTBP3, CADM1,
GPR63, UBE2G1, KMT2D, ATP8B1, SLC7A6, ALPK3, PKHD1, LDLR, RP1-170O19.20, UBXN2A, HELZ, SEPHS1, ERRFI1, RANBP10, RASGEF1B, PEX26, NLK, DAG1, AGO2, SLC30A4, ALG9, SLC22A23, PDGFRB, CREB1, TNRC6B,
VPS13C, ATP2A2, MCTS1, MNT, GIGYF2, MAGI3, HOOK3, NHSL3, AGO3, JADE3, DTNA, NIPAL1, VASH1, SIAH2, CHMP2B, ADAMTS14, CTPS1, HSPA5, AMOT, BDNF, SON, ARK2C, FRS2, ZBTB7A, GLCE,
CDH13, BRWD1, MARCHF8, B3GALT5, GPR161, SLC30A5, TOGARAM1, PXK, PANK3, TPRG1, EVI5L, MBD6, SLC6A3, CPEB2, FNDC3B, PPFIA2, ARID4B, PITPNC1, NFATC2, B3GAT1, RAD9B, PLS1, CMTM4, PLXNA2, LATS2,
GATA6, ABCD2, ITGB3, PDS5B, GZF1, HACE1, SACS, PTPN21, TRIO, FAM131B, NTNG1, IER2, CEACAM1, DRAXIN, KCTD7, CLCC1, INPP4A, GPR108, CADM2, HOXD11, PPP1R9A, CCPG1, PAQR5, CRMP1, ADAMTS9,
OVOL2, SNX8, ABCB7, TMEM220, SAMD4A, HNRNPA3, TSPAN33, PPP6C, KIF3A, TMEM245, ZBTB20, PPIL4, SACK1F, RAB4A, PAG1, SNAPC3, TTC28, AKIRIN1, SUPT3H, NOTCH1, UBN1, MAN1B1, TCF21, SIDT2, MEF2D,
SERPINF2, TPRG1L, NOVA1, MTCL3, CHD5, BNIP3L, DDX46, TMEM86A, CLDN19, KLF13, ROCK2, LHFPL2, CNTN2, SLC12A6, PPP1R12A, TRIM13, SMAD2, SUSD6, PTPN4, YTHDF3, RHOB, CTH, UBN2, IFNLR1, MTA1,
RNF115, SNX6, NSD1, NADK, KCTD3, BAHD1, BMP7, ELL, RP13-996F3.4, MINAR1, FAM216A, TNPO3, CELF2, TRERF1, ASCC1, ATP2B1, PIGV, KHNYN, POLR1D, ZBTB40, FOXP4, DLGAP4, TRIM27, TMEM252, PDE3A,
AGO1, ATP8B2, CACNA1C, RAB11A, NALF1, MMP16, FRMPD4, ELAVL3, SATB2, RFFL, ARID3A, SSX2IP, KPNA6, ACAP2, SNX33, NAA25, ZNF148, SETD1B, MDM4, PRRT2, RAPGEF2, ABRAXAS2, MTF1, RASGRP3, SATB1,
RAB10, MYO5A, TASOR2, GOLGA6B, PITPNM3, CECR2, FYN, USP49, WNT7B, UST, SNX30, ATXN1, KATNBL1, ALKBH1, CBX8, MID2, DACH2, SNX1, EIF5A2, TBC1D15, NEURL1B, RAI14, EDC3, RIOK3, SEC24A,
MIB1, KIF16B, SPINDOC, NRIP1, ONECUT3, CYLD, PITX1, CEP350, MOSMO, GOLGA6L10, PIEZO2, ITGA9, PEAK1, USP15, RASGRF2, ZFP36L1, GOLGA6L4, MARK1, AFAP1L2, SETD7, LY75-CD302, LIFR, WDR26, CSGALNACT1, STT3B,
MAL, FAM168B, EPHB2, SNX27, PARP8, TTBK1, SPCS3, TP53INP1, DENND5B, DNAJC15, ZNF652, NEDD4L, CD226, HYCC1, PRUNE2, FTO, PPIP5K2, NRG2, TRIM33, SLC4A7, RIMS1, COMT, PIK3CD, RNMT, LRRC58,
POU4F2, FYCO1, TACC1, PHTF2, SRI, ZCCHC14, SSH1, NACC2, MLXIP, FOXO3, MEIS2, ZFP36L2, PRDM5, MIS18BP1, SEC23IP, DACT1, PIN4, YY1, RNF169, SNTB2, ARMH3, NREP, MARCHF6, FZD2, CSNK2A1,
STK4, PAXBP1, UNC5C, POGLUT1, CLCF1, FAM13A, BACH1, SOX13, NSUN3, TSPAN2, PDP2, SRGAP3, DLK1, BCLAF1, KMT2A, GDA, ASCC3, ZIC2, GRIN2A, TBC1D2B, GOT2, ZNF704, RNF7, CHRM3
